bursicon neuropeptide hormone complex
Drosophila melanogaster, Gene Ontology annotations

A neuropeptide hormone secreted by the central nervous system of insects that stimulates the tanning and sclerotization of the adult cuticle following eclosion. The active hormone consists of an obligate heterodimer of the alpha and beta subunits.

Identifier: GO:0031395
Parent terms: is a extracellular protein-containing complex
Aspect: cellular component
Evidence codes: IDA direct assay; IEA electronic annotation; IPI physical interaction

Genes annotated directly (2):
- Pburs (Partner of Bursicon): part of, IPI with Burs PMID:15703293; IDA PMID:15811337; IEA
- Burs (Bursicon): part of, IPI with Pburs PMID:15703293; IDA PMID:15811337
